Disease: hypertrophic cardiomyopathy 13
Species: Homo sapiens
Database: Rat Genome Database disease ontology annotations
Description: A familial hypertrophic cardiomyopathy that has material basis in heterozygous mutation in the TNNC1 gene on chromosome 3p21.
Identifier: DOID:0110319
Synonyms: cardiomyopathy familial hypertrophic 13; CMH13
Parent terms: is a familial hypertrophic cardiomyopathy
Evidence codes: EXP inferred from experiment; IAGP association of genotype and phenotype; ISS sequence or structural similarity

Genes annotated directly (1):
- TNNC1 (troponin C1, slow skeletal and cardiac type): EXP from CTD; IAGP from ClinVar; IAGP from OMIM; 9 more
